Gene set: skin carcinoma cell line
Species: Homo sapiens
Database: Harmonizome dataset TISSUES Text-mining Tissue Protein Expression Evidence Scores
Set type: tissue
Association: protein-tissue associations from automated text-mining of biomedical literature
Measurement: association by text-mining

Genes (38):
- EIF4A2 (eukaryotic translation initiation factor 4A2)
- STX8 (syntaxin 8)
- MRTFA (myocardin related transcription factor A)
- RCE1 (Ras converting CAAX endopeptidase 1)
- MRTFB (myocardin related transcription factor B)
- GJB5 (gap junction protein beta 5)
- CDCP1 (CUB domain containing protein 1)
- ICMT (isoprenylcysteine carboxyl methyltransferase)
- SNAI2 (snail family transcriptional repressor 2)
- ADRB2 (adrenoceptor beta 2)
- ATF2 (activating transcription factor 2)
- IL2RG (interleukin 2 receptor subunit gamma)
- ALDH1A1 (aldehyde dehydrogenase 1 family member A1)
- JUP (junction plakoglobin)
- DSP (desmoplakin)
- ATF3 (activating transcription factor 3)
- EZH2 (enhancer of zeste 2 polycomb repressive complex 2 subunit)
- HLA-E (major histocompatibility complex, class I, E)
- PRKDC (protein kinase, DNA-activated, catalytic subunit)
- PDE4A (phosphodiesterase 4A)
- CTNNB1 (catenin beta 1)
- CD55 (CD55 molecule (Cromer blood group))
- CDH1 (cadherin 1)
- KRT8 (keratin 8)
- HRAS (HRas proto-oncogene, GTPase)
- IL1RN (interleukin 1 receptor antagonist)
- GRP (gastrin releasing peptide)
- PTGS2 (prostaglandin-endoperoxide synthase 2)
- PTHLH (parathyroid hormone like hormone)
- CHGA (chromogranin A)
- TIMP2 (TIMP metallopeptidase inhibitor 2)
- PLAU (plasminogen activator, urokinase)
- ADCY2 (adenylate cyclase 2)
- PLG (plasminogen)
- MMP9 (matrix metallopeptidase 9)
- CCND1 (cyclin D1)
- SRC (SRC proto-oncogene, non-receptor tyrosine kinase)
- JUN (Jun proto-oncogene, AP-1 transcription factor subunit)
